Relations of Homo sapiens P2RX6 in MSigDB transcription factor motif sets, through Pathway Commons

P2RX6 has its expression controlled by BACH1; BACH2; JUN; MAFG; NFE2; NFE2L1.